Transcription factor: ZNF558 (zinc finger protein 558)
Species: Homo sapiens
Database: DoRothEA, low-confidence levels D and E
Confidence scale: A (highest, curated) to E (lowest, predicted from motifs or co-expression)

Confidence E, positive mode of regulation (324):
SRSF1, DDRGK1, ENGASE, NFATC4, ZNF616, TMCO6, ACIN1, ZFP90, RUFY1, ZNF473, PCED1A, DDX56, KHDC4, PHC1, CDK5RAP3, RBBP6, CGGBP1, FHIP2B, CHMP4A, ZDHHC7, CATSPERH, NASP, DUT, MPHOSPH8, METTL3,
WDR75, TMEM81, USP21, KLC1, AUP1, ZNF248, POMT2, ZNF195, CEP164, BET1, ERI1, RBM6, ZNF230, NUP50, INTS3, ZNF333, STK36, PGS1, SPOUT1, MIS12, ZNF780B, NSUN6, CHKB-CPT1B, MUS81, ZNF577,
ATG16L2, ZNF585B, ZBTB1, INPP5B, PABPC1L, SAFB2, PABIR2, HMBOX1, SNRNP48, HP1BP3, ARGLU1, APBA3, SYMPK, HSD17B1, HERC4, MTRF1, MDM4, HEATR6, CLDN15, ZNF84, HINFP, SLC23A3, CLK3, GCNA, ING5,
NUP85, SMG5, ARID2, PHF21A, ACAD8, PRR3, ANKRD49, MTRFR, CDK13, PRPF39, MZF1, RESF1, ZNF667, SPIDR, MSANTD2, DONSON, STARD3, ZNF280D, OGT, NSD3, LZTR1, ZNF638, SUPT20H, PCID2, CCNA2,
IKBKB, INTS11, STX3, PTGR3, CEPT1, ODF2, ZNF286A, NCAPD2, CDC16, GPR108, MARK3, TAF1D, PAN2, ELMOD3, MBD1, EIF4A2, KLHL36, SRSF7, HDAC6, CREBZF, TMEM260, METTL25B, ZNF347, YJEFN3, SYNE4,
BCL6, NBPF20, ZNF525, RBM39, RGL2, EED, ZNF140, TTC14, MAX, CARD8, C2CD3, E2F5, TMEM161A, CEP152, NUDT5, CEP162, ZNF471, ATG12, ZNF343, UBQLNL, CRELD1, SLC35E2B, NXF1, N4BP2L2, ACRBP,
ZNF274, STX16, KATNBL1, DDX55, TRMT1, THADA, ELP1, CHEK2, ZNF514, WDR6, UHRF2, ATXN2L, RABL2B, IRF3, NOL8, KIF27, ZDHHC23, DMTF1, DNAJC9, TTBK2, FNTA, ZNF512, MSL1, ENTR1, BRD8,
SLC26A6, SNRNP70, LRRC37A2, PCF11, ABHD3, MAGED1, CAPRIN2, TAFAZZIN, NDUFAF7, SP110, NAP1L1, EZH1, INTS8, PRP4K, BUB3, QRICH2, TBCK, ZNF621, ZNF692, WDR19, NPIPA1, MLLT6, C9orf40, ZNF561, TMEM170A,
GALNS, BMP1, THOC2, TRIM27, DHPS, GSDMB, ANKRD10, GATAD1, WDR59, PNISR, TBC1D20, RNF215, ZNF202, RAD52, ZCCHC8, FSAF1, FAM193A, MITD1, UTP6, IRF4, NMT1, APTX, CPT1B, STAT6, FGFR1OP2,
POLR2H, ZSCAN30, TRMT10B, SHFL, PSPN, NADSYN1, ALG13, RAB24, R3HDM2, PTCD3, MAST2, KRABD4, ZNF785, GGA3, GTPBP6, LRRC69, SEC31B, SUPT7L, RFC4, PRPF3, ZGLP1, RBCK1, DNA2, MCM8, POLI,
TIAL1, TEPSIN, ZNF117, UFM1, ZBTB25, RP9, NVL, MAPK12, TJAP1, CSPP1, POLG2, TTC9C, ZNF22, NELFCD, DCP2, OFD1, ZNF630, RFPL3S, ZNF761, ZNF182, ZNF862, ADPGK, CTC1, FBH1, CEP290,
UBXN2B, NEK9, CRAMP1, TUBE1, ZNF397, ZBTB26, UBE2G2, SLC25A37, ZSCAN26, ZNF354B, WHRN, SS18L1, ZC3H11A, TRA2A, PARP6, ZFP62, ZNF133, IFT140, JMJD7-PLA2G4B, ANAPC4, PAXBP1, ZNF615, DERL2, MORC2, PRSS53,
PCGF3, RNF214, GPBP1L1, KIAA0753, NADK, CCNL2, ZNF227, PRR14L, ZNF211, WDR27, HNRNPH3, FANCC, GDPD3, GGNBP2, ZNF354A, KAT2A, PCMTD2, AVIL, LRRC37B, ZCCHC7, NRDC, KCTD6, ZNF37A, TUBGCP6
